Set: ugt1a1
Species: Homo sapiens
Database: Harmonizome dataset GeneRIF Biological Term Annotations
Description: UDP glucuronosyltransferase 1 family, polypeptide A1. This gene encodes a UDP-glucuronosyltransferase, an enzyme of the glucuronidation pathway that transforms small lipophilic molecules, such as steroids, bilirubin, hormones, and drugs, into water-soluble, excretable metabolites. This gene is part of a complex locus that encodes several UDP-glucuronosyltransferases. The locus includes thirteen unique alternate first exons followed by four common exons. Four of the alternate first exons are considered pseudogenes. Each of the remaining nine 5' exons may be spliced to the four common exons, resulting in nine proteins with different N-termini and identical C-termini. Each first exon encodes the substrate binding site, and is regulated by its own promoter. The preferred substrate of this enzyme is bilirubin, although it also has moderate activity with simple phenols, flavones, and C18 steroids. Mutations in this gene result in Crigler-Najjar syndromes types I and II and in Gilbert syndrome. [provided by RefSeq, Jul 2008] (NCBI Entrez Gene Database, 54658)
Set type: biological term
Association: gene-biological term associations from literature-supported statements describing functions of genes
Measurement: association by literature curation

Genes (39):
- NR1I2 (nuclear receptor subfamily 1 group I member 2)
- CDK2 (cyclin dependent kinase 2)
- UGT1A9 (UDP glucuronosyltransferase family 1 member A9)
- ABCG8 (ATP binding cassette subfamily G member 8)
- CYP2B6 (cytochrome P450 family 2 subfamily B member 6)
- NFE2L2 (NFE2 like bZIP transcription factor 2)
- TPMT (thiopurine S-methyltransferase)
- UGT2B15 (UDP glucuronosyltransferase family 2 member B15)
- ADH1B (alcohol dehydrogenase 1B (class I), beta polypeptide)
- GSTT1 (glutathione S-transferase theta 1)
- SLCO1B1 (solute carrier organic anion transporter family member 1B1)
- HMOX1 (heme oxygenase 1)
- AHR (aryl hydrocarbon receptor)
- UGT1A6 (UDP glucuronosyltransferase family 1 member A6)
- ADH1C (alcohol dehydrogenase 1C (class I), gamma polypeptide)
- COMT (catechol-O-methyltransferase)
- HGF (hepatocyte growth factor)
- ESR1 (estrogen receptor 1)
- ABCB1 (ATP binding cassette subfamily B member 1)
- G6PD (glucose-6-phosphate dehydrogenase)
- NR3C1 (nuclear receptor subfamily 3 group C member 1)
- NR1I3 (nuclear receptor subfamily 1 group I member 3)
- DPYD (dihydropyrimidine dehydrogenase)
- UGT2B7 (UDP glucuronosyltransferase family 2 member B7)
- UGT1A8 (UDP glucuronosyltransferase family 1 member A8)
- UGT1A10 (UDP glucuronosyltransferase family 1 member A10)
- KEAP1 (kelch like ECH associated protein 1)
- SLCO1B3 (solute carrier organic anion transporter family member 1B3)
- SLCO1A2 (solute carrier organic anion transporter family member 1A2)
- HNF1A (HNF1 homeobox A)
- UGT1A1 (UDP glucuronosyltransferase family 1 member A1)
- IL10 (interleukin 10)
- HSD17B1 (hydroxysteroid 17-beta dehydrogenase 1)
- UGT1A (UDP glucuronosyltransferase family 1 member A complex locus)
- GSTP1 (glutathione S-transferase pi 1)
- NCOA2 (nuclear receptor coactivator 2)
- ABCC2 (ATP binding cassette subfamily C member 2)
- GSTA1 (glutathione S-transferase alpha 1)
- UGT1A7 (UDP glucuronosyltransferase family 1 member A7)
